# abnormal retinal ganglion cell morphology

Organism: Mus musculus (genes given as human orthologs)
Source: Harmonizome dataset MPO Gene-Phenotype Associations
Set type: phenotype
Association: gene-phenotype associations from phenotyping studies of knockout mice
Measurement: association by various assays depending on phenotype

any structural anomaly of ganglion neurons located in the innermost nuclear layer of the retina of that receive visual information from photoreceptors via various intermediate cells such as bipolar cells, amacrine cells, and horizontal cells; axons from these cells form the optic nerve and connect mainly to the lateral geniculate nucleus (LGN) and to the suprachiasmatic nucleus in the brain (Mammalian Phenotype Ontology, MP_0008056)

Genes (54):
RORB, E2F1, SERPINF1, BARHL2, CLN3, OPN4, PRSS56, POU4F2, SLC1A3, BMPR1B, OPA1, SORT1, NR2E1, DSCAM, SEMA6A, COL4A1, PTF1A, NEUROD1, VAX2, BCAR3, PTPN13, MT-ND6, GDF11, GUCY1A1, BCL2,
NGFR, NTRK2, TRIM2, LGR4, DSCAML1, NTRK3, FASLG, PANX1, SOD1, OPA3, OTX2, AIFM1, PDCD1, ATOH7, RPL24, PLXNA4, PTPRF, PXDN, SLC1A1, CACNA1F, HS2ST1, L1CAM, POMGNT1, FOXN4, ADRB2,
SMOC1, ASIC3, PAX2, LRP5

Link: http://www.informatics.jax.org/searches/Phat.cgi?id=MP:0008056
